Organism: Caenorhabditis elegans
Source: Gene Ontology annotations
Aspect: biological process
Evidence codes: IBA biological aspect of ancestor

Genes annotated directly (2):
- paqr-1 (Adiponectin receptor protein 1;Progestin and adipoQ receptor-like protein 1): involved in, IBA
- paqr-2 (Adiponectin receptor protein): involved in, IBA

GO term: adiponectin-activated signaling pathway
The series of molecular signals initiated by adiponectin binding to its receptor on the surface of a cell, and ending with the regulation of a downstream cellular process, e.g. transcription.
Identifier: GO:0033211
Synonyms: adiponectin-mediated signalling pathway
Parent terms: is a hormone-mediated signaling pathway; is a cytokine-mediated signaling pathway
